Organism: Mus musculus
Source: Gene Ontology annotations
Aspect: biological process
Evidence codes: IBA biological aspect of ancestor; IDA direct assay; IEA electronic annotation; IMP mutant phenotype; ISO sequence orthology; ISS sequence or structural similarity

Genes annotated directly (6):
- Clec7a (C-type lectin domain family 7, member a): acts upstream of or within, IMP (occurs in dendritic cell) PMID:19136564
- Efhb (EF hand domain family, member B): involved in, ISS; IBA; IEA; ISO
- Mir1a-1 (microRNA 1a-1): acts upstream of or within, IDA PMID:6466370
- Mir1a-2 (microRNA 1a-2): acts upstream of or within, IDA PMID:19188439
- Nfat5 (nuclear factor of activated T cells 5): acts upstream of or within, IDA PMID:19188439
- Plcg2 (phospholipase C, gamma 2): acts upstream of or within, IMP (occurs in dendritic cell; part of cellular response to lectin) PMID:19136564

Further genes annotated to more specific terms (37):
3425401B19Rik, Actn3, Akap5, Akap6, Atp2b4, Camta1, Cherp, Chp1, Chp2, Cib1, Cmya5, Dyrk2, Erbb3, Fhl2, Gsk3b, Homer2, Homer3, Igf1, Lmcd1, Mapk7, Mtor, Myoz1, Myoz2, Nrg1, Ppp3ca,
Ppp3cb, Ppp3cc, Ppp3r1, Ppp3r2, Prnp, Ptbp1, Rcan1, Slc12a1, Slc9a1, Sppl3, Tbc1d10c, Tnf

GO term: regulation of calcineurin-NFAT signaling cascade
Any process that modulates the frequency, rate or extent of the calcineurin-NFAT signaling cascade.
Identifier: GO:0070884
Synonyms: regulation of calcineurin-NFAT signalling cascade
Parent terms: is a regulation of calcineurin-mediated signaling
Regulates: regulates calcineurin-NFAT signaling cascade
Child terms with annotated genes: negative regulation of calcineurin-NFAT signaling cascade (16); positive regulation of calcineurin-NFAT signaling cascade (22)
